Regulator (lncRNA or gene): FAS-AS1 (FAS antisense RNA 1)
Species: Homo sapiens
Database: LncTarD

Negatively regulated targets (2):
- DNMT3B (DNA methyltransferase 3 beta): Leukemia, apoptosis process(-); PMID 32088430
- SIRT1 (sirtuin 1): Leukemia, apoptosis process(-); PMID 32088430

Targets reported both ways (1):
- FAS (Fas cell surface death receptor): B-cell lymphoma, alternative splicing, apoptosis process(+);autophagic response(-); Leukemia, apoptosis process(-); PMID 24811343, 32088430
